# FACT complex

Organism: Xenopus laevis
Source: Gene Ontology annotations
Aspect: cellular component
Evidence codes: IEA electronic annotation

A histone chaperone complex that facilitates nucleosome disassembly and reassembly upon DNA or RNA polymerase passage.

Genes annotated directly (2):
- supt16h.L (SPT16 homolog, facilitates chromatin remodeling subunit L homeolog): part of, IEA
- supt16h.S (SPT16 homolog, facilitates chromatin remodeling subunit S homeolog): part of, IEA

Identifier: GO:0035101
Synonyms: Facilitates chromatin transcription complex
Parent terms: is a transcription elongation factor complex; part of chromatin
